# Blood expression cluster 9: T-regs - Cell cycle regulation

Organism: Homo sapiens
Source: Human Protein Atlas

Genes (166):
ABCF3, ACTG2, ACTL6A, ACVR1, ADAMTSL5, AHCYL2, ALG10B, ALKBH1, ANAPC7, BATF, BCAS1, BFSP2, BTG4, CCNA2, CCNE2, CCR10, CCR4, CCR8, CENPT, CEP55, CHDH, CHGB, CHN1, CHORDC1, CLUL1,
CREB3L3, CTLA4, DCAF13, DCP1B, DDX20, DHFR, DUSP16, DUSP4, E2F8, EML4, ENSG00000285772, ENSG00000290184, EOGT, ESCO2, ESPL1, EZH2, FANK1, FOXP3, GAGE12B, GALM, GINS2, GIPC1, GORAB, GPA33, GPHN,
GRPEL2, HACD1, HAPLN3, HARS1, HJURP, HSPA8, HSPB1, ICA1, IGHJ3, IKZF4, IL32, INTS4, JAKMIP1, KCNQ2, KIF2C, KIF4A, L3MBTL2, LAIR2, LAYN, LIMA1, LMCD1, LMNA, LOXL1, LRIG1, MAD1L1,
MCM6, MEOX1, METTL27, MINPP1, MLF1, MND1, MOSPD3, MRPL10, MRPL22, MT1E, MT2A, MTA2, NEIL3, NETO2, NOP58, NPDC1, NQO1, NUSAP1, PBK, PBX4, PCNA, PDCD1, PHF11, PHLDA1, PI16,
PIGY, PLCL1, PLK4, PMCH, PPP1R3F, PRPF6, PSAT1, PSMG1, PSMG2, PTER, PYURF, RAD54L, RBMX, REXO2, RGS1, RHOXF1, RRM1, RTKN2, RUVBL1, S100A5, SDC4, SDHA, SF3A3, SKA2, SLC14A1,
SLC16A1, SLC1A1, SLC35D2, SMIM33, SNX32, SOD1, SPATA31C2, SRP9, SRRM1, STAC, STAP2, SYT11, TGFB1I1, TIAM1, TIGIT, TMEM267, TMPRSS3, TNFRSF25, TNFRSF4, TOP2A, TRAF1, TRAJ59, TRAV6, TRAV7, TRBJ1-6,
TRBV16, TRBV18, TRBV20-1, TRBV20OR9-2, TRBV24-1, TRBV7-4, TRBV7-7, TRIM16, TRIM69, UBL3, UTS2, VCF1, VPS33A, VWA5A, WWTR1, ZC3H15
